Organism: Homo sapiens
Source: ChEA3 tissue library, liver
Content: genes co-expressed with the factor in samples of this tissue

Co-expressed genes (300):
CCR4 RBFOX3 SAG PAN3 CRB1 TNFRSF13C DNAJB6 RBM22P2 NIBAN3 ZNF333 NABP1 KCNMB1 NPFFR1 ARIH1 AICDA ZNF26 ZBTB8B GSTO2 TNFSF13B SLITRK2 TNIP3 TRIM13 SIX3 RP11-484L7.1 DPP6
TDRD12 IL5RA FBXO48 SCRG1 RP11-354K4.1 RP11-111M22.2 SHOX RAB12 KAT7 RP11-15G8.1 ZEB2 MYO3B GDPGP1 BROX NANOG AC073065.3 ZNF506 DAAM1 RASGRP3 GJD2 CFAP107 NPAP1P6 STAB2 RP11-113I24.1 HNRNPA1P54
CFAP251 GOT2P1 EFCAB13 REL SLC60A2P1 RP13-130D24.1 AC000367.1 DNAJA4 OPRD1 AC006509.7 SSBP2 RPS6KA5 RP11-154D6.2 CHORDC1 ZNF527 ZNF492 CHST12 ANKRD28 MARK2P6 KIAA1210 PDZD7 TCF4 AOX2P SLC25A48 BLOC1S6
DRAXIN HLA-DQA1 PTGES3L CNR2 HSPH1 SLC26A4 SLC24A2 SH2D4B DENND4A ZNF268 ACOT11 JMJD1C GABBR2 HINFP RP1-34L19.1 CNKSR3 SMG1P1 RP11-124D2.7 SLC24A4 CHST5 CHST6 CTD-2521M24.4 PCDHB1 RP4-633H17.2 SLC8A3
CTC-479C5.12 STARD9 ZNF70 DDX25 RP11-39E3.4 BCAS4 SPMIP8 P2RX1 KLHL6 LRRC37A LYPD4 GRM7 CTC-543D15.1 SPATA17 PHACTR1 AP000769.1 CDKAL1 MARCKSL1P2 RP11-77H9.1 CD3G ZDHHC15 MOBP PINLYP AC073055.2 SENP5
BCDIN3D LLNLF-187D8.1 RPL3P6 SMG1P3 UBTFL11 ZNF688 KCNRG DNTT NPM1P24 ME2 RP11-350G24.2 CEP41 CFAP97D1 KLLN NFKB1 CPEB1 KB-1980E6.2 RSRC1 C10orf67 PEAK3 DCD BTN3A2 FAM76A ANKS1B GRAMD4P3
ZBTB8A ATP5PDP4 MS4A2 RP11-179A10.2 MEF2C TRIM72 C12orf76 RP5-928E24.4 MEIOC PPP5D1P PTGIR PPIAL4G SPIB RP11-503N18.5 BANK1 INTS6 LRRC74B SMG1 FKBP9P1 MDM4 RP3-499B10.3 ZNF285 DR1 RP11-473P24.2 CCNDBP1
HTATSF1P1 TEX9 RP11-274J7.3 ELAVL3 AC083899.1 POC1B DUSP28 CCDC157 PDGFA LMO3 NOTO MARK2P17 ZNF713 PGBD4 CDKL1 MAP4K2 RP11-24B13.2 TMEM45A ITGB3 DLEU1 PLEKHA3 CD47 ARID1B AP003068.18 TMC1
RP11-628J14.1 PARD6B ZNF876P SFI1 RP4-569D19.5 SLA2 CTD-2062F14.2 RP11-39E3.5 SLC9A9 GP6 HELB TPH1 TTC7B MORC4 RPGRIP1 EYA1 RP11-229P13.2 PPIL6 ASB18 EIF4E TMEM236 FTH1P4 AP4S1 MCTP1 NOS1
SCLT1 MYOG MDS2 ZIK1P1 STAB1 EBF1 MMACHC TPTEP1 SYCP1 SECISBP2 CA13 ZNF280B RP11-117N2.2 NFKBID RP11-804M7.1 UBXN11 MTHFD2P1 PIAS2 CSF2RA EGFEM1P XKR4 WHAMMP3 RAG1 MARK3P3 ALG14
MS4A1 SVIP SLC26A8 CD226 H3C9P ZNF284 MORN3 CEP135 RPL21P135 RSPH9 RP11-169L17.3 AC013474.4 CD22 CFAP161 ZNF100 WIPF2 ATXN3 DNAL1 AC016712.1 TRAPPC3L HIVEP2 SH3BGRL3 ZNF778 CTC-559E9.13 CTRC
KIAA2012 ZNF483 C16orf54 RP11-709A23.2 RP11-483G21.3 CACNA1A RBX1 MIR9-1HG RPS3AP46 CEP295NL TMEM213 DISP2 ZNF101 SUZ12P1 SYT5 FAM227A TPTE2P2 TOX4 TERB1 PRSS55 ZNF382 DRC8 DPPA4 RP5-994D16.11 RNF168

Transcription factor: PAX5 (paired box 5)
